# KRT18

Organism: Homo sapiens
Source: miEAA, miRTarBase mature

microRNAs (2):
hsa-miR-26b-5p hsa-miR-122-5p
